Phenotype: increased protein localization to nucleoplasm
Species: Schizosaccharomyces pombe
Database: PomBase single-locus phenotype annotations
Description: A cell phenotype observed in the vegetative growth phase of the life cycle in which the localization of a protein to the nucleoplasm is increased.
Identifier: FYPO:0002541
Synonyms: increased protein localisation to nucleoplasm; increased protein localization to nucleoplasm during vegetative growth
Parent terms: is a abnormal protein localization to nucleoplasm

Genes whose perturbation gives this phenotype (4):
- rik1 (CLRC ubiquitin ligase complex WD repeat protein Rik1): rik1delta (deletion, microscopy) PMID:11069763
- clr4 (histone lysine H3-K9 methyltransferase (Suv39) Clr4): clr4delta (deletion, microscopy) PMID:11069763
- clp1 (Cdc14 family protein phosphatase Clp1): clp1-D257A (amino_acid_mutation, Not assayed or wild type, microscopy) PMID:22918952
- pol1 (DNA-directed DNA polymerase alpha catalytic subunit POL1): swi7-1 (amino_acid_mutation, Not assayed or wild type, microscopy) PMID:11387218
